# Cortisol succinate CTD 00000336

Organism: Homo sapiens
Source: Enrichr library DSigDB
Set type: genes related to a drug: targets, kinase assay hits, perturbation signatures and literature links
Resource: http://tanlab.ucdenver.edu/DSigDB/DSigDBv1.0/

Genes (11):
- CFTR (CF transmembrane conductance regulator)
- STAT1 (signal transducer and activator of transcription 1)
- TNF (tumor necrosis factor)
- NR3C1 (nuclear receptor subfamily 3 group C member 1)
- ADAM17 (ADAM metallopeptidase domain 17)
- IL6 (interleukin 6)
- ITGA4 (integrin subunit alpha 4)
- IL1B (interleukin 1 beta)
- F2 (coagulation factor II, thrombin)
- NFE2L2 (NFE2 like bZIP transcription factor 2)
- IL18 (interleukin 18)
